negative regulation of cell proliferation in midbrain
Homo sapiens, Gene Ontology annotations

Any process that stops, prevents or reduces the frequency, rate or extent of cell proliferation in midbrain.

Identifier: GO:1904934
Synonyms: down regulation of cell proliferation in mesencephalon; down regulation of cell proliferation in midbrain; down-regulation of cell proliferation in mesencephalon; down-regulation of cell proliferation in midbrain; downregulation of cell proliferation in mesencephalon; downregulation of cell proliferation in midbrain
Parent terms: is a regulation of cell proliferation in midbrain; is a negative regulation of neural precursor cell proliferation
Regulates: negatively regulates cell proliferation in midbrain
Aspect: biological process
Evidence codes: IEA electronic annotation; NAS non-traceable author statement

Genes annotated directly (1):
- WNT5A (Wnt family member 5A): involved in, NAS PMID:24431302; IEA
